Disease: retinitis pigmentosa 56
Species: Homo sapiens
Database: GenCC gene-disease validity submissions
Identifier: MONDO:0013314

Genes (1):
- IMPG2 (interphotoreceptor matrix proteoglycan 2): strong (autosomal recessive, Labcorp Genetics (formerly Invitae)) PMID:11726612 PMID:20673862; definitive (autosomal recessive, G2P) PMID:20673862 PMID:24876279; strong (autosomal recessive, PanelApp Australia) PMID:32242237
